Therapeutic Target Database, clinical trial target

Drugs by highest clinical status
Phase 2: HibTITER; NU300 (modulator)


Target: Haemophilus influenzae CRM197 (Hae-influ CRM197)
